M11.2
Homo sapiens, BloodGen3 blood transcription modules

Module aggregate: A37
Method: co-expression across 16 blood transcriptome conditions

Genes (39):
ABCC4, AMFR, BAG6, BMP2K, C9orf40, DCAF6, DNAJB2, EIF1B, GDE1, GID4, GNA12, JAZF1, HS.211743, HS.57079, MED25, NSUN3, ODC1, POC1B, POLR1D, PPP2R5B, PSME4, RANBP10, RNF14, RSRC1, SELENOK, SLC2A1,
SNX3, TBC1D22B, TMEM183A, TMEM183BP, UBE2F, UBQLN1, WBP2, WDR26, WDR45, WNK1, ZBTB44, ZER1, ZNF653
